Gene list: peripheral blood mononuclear cell
Species: Homo sapiens
Database: Harmonizome dataset TISSUES Curated Tissue Protein Expression Evidence Scores
Description: A mixture of monocytes and lymphocytes; blood leucocytes from which granulocytes have been separated and removed. (BRENDA Tissue and Enzyme Source Ontology, BTO_0001025)
Set type: tissue
Association: protein-tissue associations by integrating evidence from manual literature curation
Measurement: association by literature curation

Genes (27):
MKKS, LCK, CXCR4, IRAK3, KIR3DL1, POU2AF1, NFATC1, HSP90AA1, CD82, SIPA1, STAMBP, TSPAN7, IL13, TNFRSF10D, NRTN, STAMBPL1, APC, KTN1, FAS, SLC7A5, HMGN2, NR1D2, FASTK, UBE2D2, ICOSLG,
CFLAR, KIR3DL2
